GO term: ceramide biosynthetic process
Species: Caenorhabditis elegans
Database: Gene Ontology annotations
Description: The chemical reactions and pathways resulting in the formation of ceramides, any N-acylated sphingoid.
Identifier: GO:0046513
Synonyms: ceramide anabolism; ceramide biosynthesis; ceramide formation; ceramide synthesis
Parent terms: is a ceramide metabolic process; is a sphingolipid biosynthetic process
Child terms with annotated genes: glucosylceramide biosynthetic process (3)
Aspect: biological process
Evidence codes: IBA biological aspect of ancestor; IDA direct assay; IEA electronic annotation; ISS sequence or structural similarity

Genes annotated directly (7):
- hyl-2 (Ceramide synthase hyl-2): involved in, IEA; IBA
- hyl-1 (Ceramide synthase hyl-1;TLC domain-containing protein): involved in, IEA; IBA; ISS PMID:9872981
- ceh-93 (Homeobox domain-containing protein): involved in, IEA
- asm-1 (Sphingomyelin phosphodiesterase 1): involved in, IDA PMID:9603947; IBA; IEA
- asm-3 (Putative sphingomyelin phosphodiesterase asm-3;Sphingomyelin phosphodiesterase): involved in, ISS; IBA
- asm-2 (Sphingomyelin phosphodiesterase 2): involved in, IDA PMID:9603947; IBA; IEA
- lagr-1 (putative ceramide synthase lagr-1): involved in, IEA; IBA

Genes annotated directly: involved in, IBA (14):
F33D4.4 F52C9.3 F53B1.2 fath-1 R05D11.9 sms-1 sms-2 sms-3 sms-5 sptl-1 sptl-2 sptl-3 T27F6.6 ttm-5

Further genes annotated to more specific terms (3):
cgt-1 cgt-2 cgt-3
